microRNA set: NDUFB2
Species: Homo sapiens
Database: miEAA, NPInter mature

microRNAs (30):
- hsa-miR-149-3p
- hsa-miR-769-3p
- hsa-miR-1207-3p
- hsa-miR-3064-3p
- hsa-miR-1266-5p
- hsa-miR-637
- hsa-miR-93-3p
- hsa-miR-363-3p
- hsa-miR-455-3p
- hsa-miR-106b-3p
- hsa-miR-760
- hsa-miR-130b-3p
- hsa-miR-450b-3p
- hsa-miR-19b-1-5p
- hsa-miR-4283
- hsa-miR-1275
- hsa-miR-519d-3p
- hsa-miR-194-3p
- hsa-miR-500b-5p
- hsa-miR-6504-3p
- hsa-miR-106a-3p
- hsa-miR-526b-3p
- hsa-miR-20b-3p
- hsa-miR-205-5p
- hsa-miR-338-3p
- hsa-miR-509-3p
- hsa-miR-362-5p
- hsa-miR-625-3p
- hsa-miR-3065-3p
- hsa-miR-452-3p
